Organism: Homo sapiens
Source: Enrichr library Rummagene kinases
Set type: gene sets mined from supplementary tables of open-access papers
Resource: https://rummagene.com/

Genes (35):
BRCA1, CALM1, CCNH, CDK2, COPS5, CTBP1, EEF1A1, EEF1A1P5, EEF1G, EIF5, FN1, FYN, GSK3B, HNRNPK, HSPA8, JUN, KAT2B, MAP2K1, MCM7, PCNA, PDGFRB, PEBP1, PSMD11, PTMA, PXN,
RGS2, RTN4, SHC1, SMAD1, SMAD5, SNCA, STAT1, TSG101, U2AF2, UBC

Set: PMC3398025-pone.0040498.s009.pdf-1-MAP3K14 MAP3K14
Study: PMC3398025
